Organism: Mus musculus (genes given as human orthologs)
Source: Harmonizome dataset WikiPathways Pathways 2014
Set type: pathway

Genes (22):
CCNB1, CDK1, CREBBP, DHH, DYRK1A, GAS1, GLI1, GLI2, GLI3, HHIP, IGF2, IHH, PTCH1, PTCH2, RAB23, SAP18, SHH, SIN3A, SKI, SMO, STK36, SUFU

Gene list: Hedgehog Signaling Pathway(Mus musculus)
Link: http://www.wikipathways.org/instance/WP116_r69142
